CDK7 (cyclin dependent kinase 7)
Homo sapiens, KEA3, NetworKIN library

Content: substrates predicted by NetworKIN

Predicted substrates (119):
- ANXA2 (annexin A2)
- AR (androgen receptor)
- BCR (BCR activator of RhoGEF and GTPase)
- BRCA1 (BRCA1 DNA repair associated)
- BRD4 (bromodomain containing 4)
- CAVIN1 (caveolae associated protein 1)
- CCAR2 (cell cycle and apoptosis regulator 2)
- CCNA2 (cyclin A2)
- CCNB1 (cyclin B1)
- CCNB2 (cyclin B2)
- CCNB3 (cyclin B3)
- CCNC (cyclin C)
- CCND1 (cyclin D1)
- CCND2 (cyclin D2)
- CCND3 (cyclin D3)
- CCNE1 (cyclin E1)
- CCNE2 (cyclin E2)
- CCNH (cyclin H)
- CCNK (cyclin K)
- CCNL1 (cyclin L1)
- CCNT1 (cyclin T1)
- CCNT2 (cyclin T2)
- CCT2 (chaperonin containing TCP1 subunit 2)
- CDC25A (cell division cycle 25A)
- CDC25C (cell division cycle 25C)
- CDC37 (cell division cycle 37, HSP90 cochaperone)
- CDC73 (cell division cycle 73)
- CDK19 (cyclin dependent kinase 19)
- CDK2 (cyclin dependent kinase 2)
- CDK4 (cyclin dependent kinase 4)
- CDK5 (cyclin dependent kinase 5)
- CDK7 (cyclin dependent kinase 7)
- CDKN1B (cyclin dependent kinase inhibitor 1B)
- CDKN1C (cyclin dependent kinase inhibitor 1C)
- COIL (coilin)
- CPSF2 (cleavage and polyadenylation specific factor 2)
- CTDP1 (CTD phosphatase 1)
- CTR9 (CTR9 component of Paf1/RNA polymerase II complex)
- CUX1 (cut like homeobox 1)
- DDB1 (damage specific DNA binding protein 1)
- DDB2 (damage specific DNA binding protein 2)
- E2F1 (E2F transcription factor 1)
- ELL (elongation factor for RNA polymerase II)
- ELOA (elongin A)
- ELP1 (elongator acetyltransferase complex subunit 1)
- EP300 (EP300 lysine acetyltransferase)
- ERCC3 (ERCC excision repair 3, TFIIH core complex helicase subunit)
- ERCC4 (ERCC excision repair 4, endonuclease catalytic subunit)
- ERCC5 (ERCC excision repair 5, endonuclease)
- ERCC6 (ERCC excision repair 6, chromatin remodeling factor)
- ESR1 (estrogen receptor 1)
- GTF2A1 (general transcription factor IIA subunit 1)
- GTF2B (general transcription factor IIB)
- GTF2E1 (general transcription factor IIE subunit 1)
- GTF2F1 (general transcription factor IIF subunit 1)
- GTF2F2 (general transcription factor IIF subunit 2)
- GTF2H5 (general transcription factor IIH subunit 5)
- HDAC2 (histone deacetylase 2)
- HEXIM1 (HEXIM P-TEFb complex subunit 1)
- HINT3 (histidine triad nucleotide binding protein 3)
- IFI27 (interferon alpha inducible protein 27)
- INTS1 (integrator complex subunit 1)
- INTS10 (integrator complex subunit 10)
- INTS12 (integrator complex subunit 12)
- INTS2 (integrator complex subunit 2)
- INTS4 (integrator complex subunit 4)
- INTS5 (integrator complex subunit 5)
- INTS6 (integrator complex subunit 6)
- INTS7 (integrator complex subunit 7)
- INTS8 (integrator complex subunit 8)
- LASP1 (LIM and SH3 protein 1)
- LEO1 (LEO1 component of Paf1/RNA polymerase II complex)
- MCL1 (MCL1 apoptosis regulator, BCL2 family member)
- MCM7 (minichromosome maintenance complex component 7)
- MED1 (mediator complex subunit 1)
- MNAT1 (MNAT1 component of CDK activating kinase)
- MPLKIP (M-phase specific PLK1 interacting protein)
- MTA1 (metastasis associated 1)
- NCBP1 (nuclear cap binding protein subunit 1)
- NCBP2 (nuclear cap binding protein subunit 2)
- NEK6 (NIMA related kinase 6)
- NELFA (negative elongation factor complex member A)
- NELFB (negative elongation factor complex member B)
- PCGF6 (polycomb group ring finger 6)
- POLE (DNA polymerase epsilon, catalytic subunit)
- POLR1A (RNA polymerase I subunit A)
- POLR2A (RNA polymerase II subunit A)
- POLR2C (RNA polymerase II subunit C)
- POLR2F (RNA polymerase II, I and III subunit F)
- POLR2I (RNA polymerase II subunit I)
- PPARGC1A (PPARG coactivator 1 alpha)
- RAD23B (RAD23 nucleotide excision repair protein B)
- RARA (retinoic acid receptor alpha)
- RB1 (RB transcriptional corepressor 1)
- RNMT (RNA guanine-7 methyltransferase)
- RPS2 (ribosomal protein S2)
- RUVBL2 (RuvB like AAA ATPase 2)
- SLC39A10 (solute carrier family 39 member 10)
- SSRP1 (structure specific recognition protein 1)
- SUPT16H (SPT16 homolog, facilitates chromatin remodeling subunit)
- SUPT5H (SPT5 homolog, DSIF elongation factor subunit)
- TAF11 (TATA-box binding protein associated factor 11)
- TAF12 (TATA-box binding protein associated factor 12)
- TAF15 (TATA-box binding protein associated factor 15)
- TAF1C (TATA-box binding protein associated factor, RNA polymerase I subunit C)
- TAF2 (TATA-box binding protein associated factor 2)
- TAF3 (TATA-box binding protein associated factor 3)
- TAF7 (TATA-box binding protein associated factor 7)
- TAF8 (TATA-box binding protein associated factor 8)
- TCEA1 (transcription elongation factor A1)
- THRA (thyroid hormone receptor alpha)
- TP53 (tumor protein p53)
- UBTF (upstream binding transcription factor)
- URI1 (URI1 prefoldin like chaperone)
- VDR (vitamin D receptor)
- XAB2 (XPA binding protein 2)
- XIAP (X-linked inhibitor of apoptosis)
- XPA (XPA, DNA damage recognition and repair factor)
- XPC (XPC complex subunit, DNA damage recognition and repair factor)
